KEGG 2019
Organism: Caenorhabditis elegans
Source: WormEnrichr
Each entry lists genes taking part in a curated pathway.

## ECM-receptor interaction
Genes: pat-3, epi-1, lam-3, lam-2, lam-1, agr-1, let-2, dgn-1

## Glycosaminoglycan degradation
Genes: chhy-1, bgal-1, hex-1, K09E4.4, Y105E8B.9

## Glycosphingolipid biosynthesis
Genes: bre-4, bgal-1, hex-1, B0024.15, T26C5.3, gana-1

## Mannose type O-glycan biosynthesis
Genes: bre-4, bgnt-1.5, T07D3.4, bgnt-1.4, T07A5.1, W02B3.4, famp-1, lge-1

## Non-homologous end-joining
Genes: cku-70, lig-4, mre-11, crn-1, cku-80, rad-50

## Other types of O-glycan biosynthesis
Genes: pad-2, bre-4, ogt-1, H12D21.10, ZC250.2, pfut-1, D2045.9

## Phenylalanine, tyrosine and tryptophan biosynthesis
Genes: got-2.1, got-1.2, tatn-1, got-2.2, pah-1

## Synthesis and degradation of ketone bodies
Genes: kat-1, Y71G12B.10, T02G5.7, hmgs-1, C05C10.3

## Taurine and hypotaurine metabolism
Genes: T03D8.6, cdo-1, unc-25, C53D5.5, H14N18.4, Y7A9A.1

## Thiamine metabolism
Genes: Y94H6A.7, let-754, tpk-1, nfs-1, ZK673.2, F38B2.4

